Organism: Homo sapiens
Source: miEAA, miRTarBase mature

microRNAs (2):
- hsa-miR-92a-3p
- hsa-miR-26b-5p

microRNA set: CCDC181
